# cerebellar granular layer structural organization (GO:0021685)

Organism: Homo sapiens
Source: miEAA, GO Annotations indirect mature

microRNAs (15):
- hsa-miR-1277-5p
- hsa-miR-155-5p
- hsa-miR-16-5p
- hsa-miR-186-5p
- hsa-miR-192-5p
- hsa-miR-1976
- hsa-miR-2116-5p
- hsa-miR-215-5p
- hsa-miR-22-5p
- hsa-miR-3133
- hsa-miR-4255
- hsa-miR-4523
- hsa-miR-4677-5p
- hsa-miR-615-3p
- hsa-miR-6513-3p
